Organism: Sus scrofa
Source: Gene Ontology annotations
Aspect: biological process
Evidence codes: IBA biological aspect of ancestor; ISS sequence or structural similarity

Genes annotated directly (3):
- AGFG1 (ArfGAP with FG repeats 1): involved in, IBA
- HMGB2 (high mobility group box 2): involved in, ISS
- PYGO1 (pygopus family PHD finger 1): involved in, IBA

Further genes annotated to more specific terms (12):
SYCP3, PRM1, BRDT, KAT5, TNP1, RNF8, TNP2, PIWIL1, TSSK6, CHD5, CCER1, PSME4

GO term: spermatid nucleus differentiation
The specialization of the spermatid nucleus during the development of a spermatid into a mature male gamete competent for fertilization.
Identifier: GO:0007289
Synonyms: spermatid nuclear differentiation
Parent terms: is a nucleus organization; part of spermatid development
Child terms with annotated genes: spermatid nucleus elongation (1); sperm DNA condensation (12)
